Organism: Homo sapiens
Source: miEAA, NPInter mature

microRNAs (3):
hsa-miR-670-5p, hsa-miR-7-2-3p, hsa-miR-214-5p

microRNA set: NONHSAG044190
